Disease: sudden infant death syndrome
Species: Danio rerio
Database: Alliance of Genome Resources disease annotations
Description: A syndrome that is characterized by the sudden death of an infant that is not predicted by medical history and remains unexplained after a thorough forensic autopsy and detailed death scene investigation.
Identifier: DOID:9007
Synonyms: cot death; cot deaths; crib death; SID; SIDS; sudden death of nonspecific cause in infancy
Parent terms: is a syndrome; is a Infant Death; is a Sudden Death
Evidence codes: IEA electronic annotation

Associated genes (9):
- vhl (von Hippel-Lindau tumor suppressor): implicated via orthology, IEA based on Vhl (Mmu)
- slc6a4b (solute carrier family 6 member 4b): implicated via orthology, IEA based on Slc6a4 (Mmu)
- vhll (von Hippel-Lindau tumor suppressor like): implicated via orthology, IEA based on Vhl (Mmu)
- vegfaa (vascular endothelial growth factor Aa): marker via orthology, IEA based on VEGFA (Hsa)
- snta1 (syntrophin, alpha 1): implicated via orthology, IEA based on SNTA1 (Hsa)
- tspy (testis specific protein Y-linked): implicated via orthology, IEA based on TSPYL1 (Hsa)
- slc6a4a (solute carrier family 6 member 4a): implicated via orthology, IEA based on Slc6a4 (Mmu)
- vegfab (vascular endothelial growth factor Ab): marker via orthology, IEA based on VEGFA (Hsa)
- scn5lab (sodium channel, voltage gated, type V-like, alpha b): implicated via orthology, IEA based on SCN5A (Hsa)
